DNA ligase (ATP) activity
Homo sapiens, Gene Ontology annotations

Catalysis of the reaction: ATP + deoxyribonucleotide(n) + deoxyribonucleotide(m) = AMP + diphosphate + deoxyribonucleotide(n+m).

Identifier: GO:0003910
Parent terms: is a DNA ligase activity
Aspect: molecular function
Evidence codes: EXP inferred from experiment; IBA biological aspect of ancestor; IDA direct assay; IEA electronic annotation; IMP mutant phenotype; NAS non-traceable author statement

Genes annotated directly (3):
- LIG1 (DNA ligase 1): enables, IEA; IBA
- LIG4 (DNA ligase 4): enables, IDA PMID:22192310; IDA PMID:23523427; IDA PMID:29980672; IMP PMID:29980672; 4 more
- LIG3 (DNA ligase 3): enables, EXP PMID:10207110; IMP (occurs in mitochondrion) PMID:10207110; EXP PMID:20518483; IDA PMID:7565692; 2 more

Complexes and other annotated entities (1):
- XRCC1 DNA repair complex: enables, NAS PMID:33087283
